Organism: Homo sapiens
Source: Enrichr library Rare Diseases AutoRIF Gene Lists
Set type: genes associated with a disease
Resource: https://amp.pharm.mssm.edu/geneshot/

Genes (187):
SPR, KCNA1, NODAL, G6PD, IL11, GPI, LAMP2, SELL, C2, AGA, MTHFR, SRI, CAD, GALE, GALT, CTNS, ATF4, EPCAM, CA2, S100A8, CHST14, PRKCG, KRT1, DYSF, PTHLH,
GEM, ST8SIA2, PMM2, NOTCH1, GFUS, NES, TOP2A, AMBP, PTH, TG, POLK, GALM, MMAA, PAH, PDGFB, NAXE, GAN, TYR, MAL, C3, PTK2, GAL, SRC, LPO, MMUT,
NDP, CD109, FASLG, VIP, VIT, NCAM1, CEACAM5, MAP1B, BAMBI, CIT, FGF2, UBC, ICAM1, IMPA1, BTC, CCL4, PDK1, CDKN2A, GMDS, LGALS1, CD9, BAD, FAS, B4GALT7, TF,
POR, CXCL13, APC, GNE, PDPK1, CBL, BOLL, MAF, ALG9, APOB, INA, PGM1, DAG1, CD4, IDS, ADO, APOA1, BMP15, PGC, TNF, TNFSF13, SCD, TERT, HES1, HMOX1,
PITX3, KIT, KCND2, HSP90AA1, MCEE, ANXA1, CASP1, FOXE3, RAN, WNT2, PTCH1, GLCE, RPE, GALP, ANG, BIRC3, MMADHC, GK, ACADM, CBLC, DSE, FRY, HBA1, AKR1B1, MYC,
FGF10, POLE, PDGFRB, CASP3, SHBG, CAST, MARS1, PON1, C6, NOX1, SEMA7A, SPARC, PURA, POMC, PAX7, TTL, EPB41L2, MGAT1, AKT1, COIL, COLQ, ANKAR, OTC, ABO, HEXA,
HSPA5, MARCO, ABR, CBLB, BRCA1, NPC1, IL11RA, GAR1, CD46, NOTCH2, CEACAM1, PRDX4, IHH, MMAB, KRT5, HS6ST1, GALK1, DLD, GLIPR1, EXT1, ARC, MTOR, RENBP, CYBA, C5,
DDIT3, XBP1, CYP19A1, ATF3, NOS2, EPB41L1, HP, MLH1, SLC25A13, DSEL, CD82, AMH

Set: Epimerase deficiency
